# larval neurosecretory neuron

Organism: Drosophila melanogaster
Source: Alliance of Genome Resources curated wild-type expression

Any neurosecretory neuron of the larva.

Genes expressed here (1):
- Actbeta (Activin-beta): (larval stage, in situ reporter) PMID:28178568

Further genes annotated to more specific terms (127):
- 5-HT1A (5-hydroxytryptamine (serotonin) receptor 1A)
- abd-A (abdominal A)
- Abd-B (Abdominal B)
- ac (achaete)
- amon (amontillado)
- ap (apterous)
- AstA-R1 (Allatostatin A receptor 1)
- ATP7 (ATP7)
- bero (belly roll)
- Burs (Bursicon)
- Capa (Capability)
- cas (castor)
- CCAP (Crustacean cardioactive peptide)
- CCHa1-R (CCHamide-1 receptor)
- CCHa2-R (CCHamide-2 receptor)
- CenB1A (Centaurin beta 1A)
- CG5854 (uncharacterized protein)
- Clk (Clock)
- cno (canoe)
- cry (cryptochrome)
- Crz (Corazonin)
- ctrip (circadian trip)
- cyc (cycle)
- CycE (Cyclin E)
- dac (dachshund)
- Dh44 (Diuretic hormone 44)
- dimm (dimmed)
- Dop1R1 (Dopamine 1-like receptor 1)
- Dsk (Drosulfakinin)
- dve (defective proventriculus)
- E2f1 (E2F transcription factor 1)
- eg (eagle)
- Eh (Eclosion hormone)
- Eip75B (Ecdysone-induced protein 75B)
- elav (embryonic lethal abnormal vision)
- en (engrailed)
- eya (eyes absent)
- Fas2 (Fasciclin 2)
- fkh (fork head)
- FMRFa (FMRFamide)
- ftz (fushi tarazu)
- futsch (futsch)
- gce (germ cell-expressed bHLH-PAS)
- goe (gone early)
- Gpa2 (Glycoprotein hormone alpha 2)
- Gpb5 (Glycoprotein hormone beta 5)
- gsb (gooseberry)
- gsb-n (gooseberry-neuro)
- hb (hunchback)
- Hey (Hairy/E(spl)-related with YRPW motif)
- HGTX (HGTX)
- hkb (huckebein)
- hth (homothorax)
- Idua (alpha-L-iduronidase)
- Ilp1 (Insulin-like peptide 1)
- Ilp2 (Insulin-like peptide 2)
- Ilp3 (Insulin-like peptide 3)
- Ilp5 (Insulin-like peptide 5)
- Ilp7 (Insulin-like peptide 7)
- ITP (Ion transport peptide)
- Kdm2 (Lysine demethylase 2)
- klu (klumpfuss)
- kn (knot)
- kuk (kugelkern)
- l(1)sc (lethal of scute)
- l(2)02321 (lethal (2) 02321)
- l(2)Mai179
- Lgr3 (Leucine-rich repeat-containing G protein-coupled receptor 3)
- Lk (Leucokinin)
- Lk6 (Lk6 kinase)
- Lkr (Leucokinin receptor)
- lncRNA:CR43857 (long non-coding RNA:CR43857)
- lola (longitudinals lacking)
- Mad (Mothers against dpp)
- Met (Methoprene-tolerant)
- Mi-2 (Mi-2)
- Mip (Myoinhibiting peptide precursor)
- Mob2 (Mob2)
- mrt (martik)
- Ms (Myosuppressin)
- nab (nab)
- Nak (Numb-associated kinase)
- nemy (no extended memory)
- nerfin-1 (nervous fingers 1)
- NetB (Netrin-B)
- NLaz (Neural Lazarillo)
- nmo (nemo)
- Nplp1 (Neuropeptide-like precursor 1)
- nub (nubbin)
- oc (ocelliless)
- odd (odd skipped)
- Pal1 (Peptidyl-alpha-hydroxyglycine-alpha-amidating lyase 1)
- Pal2 (Peptidyl-alpha-hydroxyglycine-alpha-amidating lyase 2)
- Pburs (Partner of Bursicon)
- Pdf (Pigment-dispersing factor)
- pdm2 (POU domain protein 2)
- per (period)
- Phm (Peptidylglycine-alpha-hydroxylating monooxygenase)
- pita (pita)
- pros (prospero)
- Ptth (Prothoracicotropic hormone)
- RapGAP1 (Rap GTPase activating protein 1)
- ref(2)P (refractory to sigma P)
- ringer (ringmaker)
- robo1 (roundabout 1)
- run (runt)
- SIFa (SIFamide)
- sli (slit)
- sNPF (short neuropeptide F precursor)
- sNPF-R (short neuropeptide F receptor)
- spdo (sanpodo)
- spri (sprint)
- sqz (squeeze)
- Sulf1 (Sulfated)
- svp (seven up)
- tap (target of Poxn)
- Tbh (Tyramine beta hydroxylase)
- tim (timeless)
- Tk (Tachykinin)
- tll (tailless)
- Traf4 (TNF-receptor-associated factor 4)
- Ubx (Ultrabithorax)
- unpg (unplugged)
- Vsx1 (Visual system homeobox 1)
- wor (worniu)
- zfh1 (Zn finger homeodomain 1)
- zfh2 (Zn finger homeodomain 2)

Identifier: FBbt:00052008
Synonyms: larval neurosecretory cell
Parent terms: is a larval neuron; is a neurosecretory neuron; part of larval endocrine system
Child terms with annotated genes: larval MP1 neuron (44); larval Dh44 neuron of ventral nerve cord (1); embryonic/larval Ilp7 neuron (6); larval Capability neuron (8); larval iag neuron (1); larval corazonin neuron (4); neurosecretory cell of larval brain (59); larval Va neurosecretory neuron (6); larval Pdf neuron (7); larval Tachykinin neuron of the central nervous system (2); larval Leucokinin neuron of the central nervous system (20); apterous-expressing neuron of the lateral cluster of the thorax Ap1 (10); apterous-expressing neuron of the lateral cluster of the thorax Ap4 (16); larval GPA2/GPB5 neuron of the ventral nerve cord (2); larval CCAP neuron (7)
